Organism: Homo sapiens
Source: Enrichr library Rummagene kinases
Set type: gene sets mined from supplementary tables of open-access papers
Resource: https://rummagene.com/

Genes (21):
ALAS1, APOLD1, ATP2B2, BTG1, EGLN3, EPAS1, FBXO32, FBXO40, HMOX1, JUN, KIF22, MX1, MX2, NOTCH4, PANK1, PFKFB2, SERAC1, SETBP1, SPOPL, ZFP36, ZNF507

Gene set: PMC4283159-ajas-28-2-158-supplementary.pdf-23-NEK7 NEK7
Study: PMC4283159
